Organism: Homo sapiens
Source: DisGeNET, curated associations
Class: Disease or Syndrome

Associated genes (67):
- TNF (tumor necrosis factor): score 0.34; CTD; 1 papers
- IFNG (interferon gamma): score 0.33; CTD; 3 papers
- IL10 (interleukin 10): score 0.33; CTD; 1 papers
- IL1A (interleukin 1 alpha): score 0.31; CTD; 1 papers
- IL18 (interleukin 18): score 0.31; CTD; 1 papers
- PLAT (plasminogen activator, tissue type): score 0.31; CTD; 1 papers
- CCL19 (C-C motif chemokine ligand 19): score 0.31; CTD; 1 papers
- SPP1 (secreted phosphoprotein 1): score 0.31; CTD; 1 papers
- GRK2 (G protein-coupled receptor kinase 2): score 0.30; CTD; 1 papers
- BCL2 (BCL2 apoptosis regulator): score 0.30; CTD; 1 papers
- BMP6 (bone morphogenetic protein 6): score 0.30; CTD; 1 papers
- CASP8 (caspase 8): score 0.30; CTD; 1 papers
- CD3D (CD3 delta subunit of T-cell receptor complex): score 0.30; CTD; 1 papers
- CD36 (CD36 molecule (CD36 blood group)): score 0.30; CTD; 1 papers
- CTSC (cathepsin C): score 0.30; CTD; 1 papers
- CISH (cytokine inducible SH2 containing protein): score 0.30; CTD; 1 papers
- CREM (cAMP responsive element modulator): score 0.30; CTD; 1 papers
- CYP1A1 (cytochrome P450 family 1 subfamily A member 1): score 0.30; CTD; 2 papers
- ETS2 (ETS proto-oncogene 2, transcription factor): score 0.30; CTD; 1 papers
- F13A1 (coagulation factor XIII A chain): score 0.30; CTD; 1 papers
- FCGR3B (Fc gamma receptor IIIb): score 0.30; CTD; 1 papers
- FYB1 (FYN binding protein 1): score 0.30; CTD; 1 papers
- CXCL2 (C-X-C motif chemokine ligand 2): score 0.30; CTD; 1 papers
- HSD11B1 (hydroxysteroid 11-beta dehydrogenase 1): score 0.30; CTD; 1 papers
- IL2 (interleukin 2): score 0.30; CTD; 2 papers
- IL2RA (interleukin 2 receptor subunit alpha): score 0.30; CTD; 1 papers
- IL4 (interleukin 4): score 0.30; CTD; 2 papers
- IL5 (interleukin 5): score 0.30; CTD; 1 papers
- ITGAM (integrin subunit alpha M): score 0.30; CTD; 1 papers
- MXD1 (MAX dimerization protein 1): score 0.30; CTD; 1 papers
- MEOX1 (mesenchyme homeobox 1): score 0.30; CTD; 1 papers
- MRC1 (mannose receptor C-type 1): score 0.30; CTD; 1 papers
- NFE2L2 (NFE2 like bZIP transcription factor 2): score 0.30; CTD; 1 papers
- NINJ1 (ninjurin 1): score 0.30; CTD; 1 papers
- NUMA1 (nuclear mitotic apparatus protein 1): score 0.30; CTD; 1 papers
- CNTN3 (contactin 3): score 0.30; CTD; 1 papers
- PIM1 (Pim-1 proto-oncogene, serine/threonine kinase): score 0.30; CTD; 1 papers
- RGS1 (regulator of G protein signaling 1): score 0.30; CTD; 1 papers
- SAT1 (spermidine/spermine N1-acetyltransferase 1): score 0.30; CTD; 1 papers
- SELE (selectin E): score 0.30; CTD; 1 papers
- ST6GAL1 (ST6 beta-galactoside alpha-2,6-sialyltransferase 1): score 0.30; CTD; 1 papers
- SLC2A3 (solute carrier family 2 member 3): score 0.30; CTD; 1 papers
- STAC (SH3 and cysteine rich domain): score 0.30; CTD; 1 papers
- TNFAIP6 (TNF alpha induced protein 6): score 0.30; CTD; 2 papers
- UPP1 (uridine phosphorylase 1): score 0.30; CTD; 1 papers
- SLC7A5 (solute carrier family 7 member 5): score 0.30; CTD; 1 papers
- KMO (kynurenine 3-monooxygenase): score 0.30; CTD; 1 papers
- SOCS1 (suppressor of cytokine signaling 1): score 0.30; CTD; 1 papers
- SOCS2 (suppressor of cytokine signaling 2): score 0.30; CTD; 1 papers
- TMSB10 (thymosin beta 10): score 0.30; CTD; 1 papers
- IL32 (interleukin 32): score 0.30; CTD; 1 papers
- NAMPT (nicotinamide phosphoribosyltransferase): score 0.30; CTD; 1 papers
- CALCRL (calcitonin receptor like receptor): score 0.30; CTD; 1 papers
- IGSF6 (immunoglobulin superfamily member 6): score 0.30; CTD; 1 papers
- IFI30 (IFI30 lysosomal thiol reductase): score 0.30; CTD; 1 papers
- PRDX4 (peroxiredoxin 4): score 0.30; CTD; 1 papers
- FGL2 (fibrinogen like 2): score 0.30; CTD; 1 papers
- RAB32 (RAB32, member RAS oncogene family): score 0.30; CTD; 1 papers
- PHLDA1 (pleckstrin homology like domain family A member 1): score 0.30; CTD; 1 papers
- ABCA6 (ATP binding cassette subfamily A member 6): score 0.30; CTD; 1 papers
- QPCT (glutaminyl-peptide cyclotransferase): score 0.30; CTD; 1 papers
- IPCEF1 (interaction protein for cytohesin exchange factors 1): score 0.30; CTD; 1 papers
- TLR7 (toll like receptor 7): score 0.30; CTD; 1 papers
- CIDEC (cell death inducing DFFA like effector c): score 0.30; CTD; 1 papers
- ASRGL1 (asparaginase and isoaspartyl peptidase 1): score 0.30; CTD; 1 papers
- EMB (embigin): score 0.30; CTD; 1 papers
- CCR2 (C-C motif chemokine receptor 2): score 0.30; CTD; 1 papers

Disease: Dermatitis, Allergic Contact
UMLS: C0162820
